# PD233309

Organism: Homo sapiens
Source: Probes & Drugs

Targets (11):
- SENP7 (SUMO specific peptidase 7): biochemical pActivity 5.5
- NPC1 (NPC intracellular cholesterol transporter 1): biochemical pActivity 5.65
- FTL (ferritin light chain): biochemical pActivity 4.4
- ALDH1A1 (aldehyde dehydrogenase 1 family member A1): biochemical pActivity 4.65
- MAPT (microtubule associated protein tau): biochemical pActivity 4.6
- SENP6 (SUMO specific peptidase 6): biochemical pActivity 5.19
- HPGD (15-hydroxyprostaglandin dehydrogenase): biochemical pActivity 4.65
- CASP3 (caspase 3): biochemical pActivity 4.95
- SENP8 (SUMO peptidase family member, NEDD8 specific): biochemical pActivity 4.97
- SMN1 (survival of motor neuron 1, telomeric): biochemical pActivity 4.45
- RAB9A (RAB9A, member RAS oncogene family): biochemical pActivity 5.45
